Organism: Mus musculus
Source: CellMarker 2.0
Tissue: Bone marrow
Condition: Myeloma

Marker genes (1):
- Sdc1 (syndecan 1): reported as CD138; experiment (PMID 34983615)

Cell type: Cancer cell, Bone marrow, Myeloma
Cell Ontology: CL:0001064
Papers: SUMOylation inhibition enhances dexamethasone sensitivity in multiple myeloma. Journal of experimental & clinical cancer research : CR 2022 (PMID 34983615)
